Set: Ramon syndrome ORPHA:3019
Species: Homo sapiens
Database: Enrichr library Orphanet Augmented 2021
Set type: genes associated with a disease
Resource: http://www.orphadata.org/

Genes (101):
- ABTB1 (ankyrin repeat and BTB domain containing 1)
- AC013264
- ADD1 (adducin 1)
- ARHGEF3 (Rho guanine nucleotide exchange factor 3)
- ATG13 (autophagy related 13)
- ATP6V1B2 (ATPase H+ transporting V1 subunit B2)
- BTN2A1 (butyrophilin subfamily 2 member A1)
- CALCOCO1 (calcium binding and coiled-coil domain 1)
- CDS2 (CDP-diacylglycerol synthase 2)
- COLQ (collagen like tail subunit of asymmetric acetylcholinesterase)
- CSGALNACT2 (chondroitin sulfate N-acetylgalactosaminyltransferase 2)
- CYTH1 (cytohesin 1)
- DCAF5 (DDB1 and CUL4 associated factor 5)
- DENND4B (DENN domain containing 4B)
- DENND5A (DENN domain containing 5A)
- ELMO2 (engulfment and cell motility 2)
- EZH1 (enhancer of zeste 1 polycomb repressive complex 2 subunit)
- FBXO42 (F-box protein 42)
- FCHSD2 (FCH and double SH3 domains 2)
- FNBP1 (formin binding protein 1)
- GDI1 (GDP dissociation inhibitor 1)
- GGA3 (golgi associated, gamma adaptin ear containing, ARF binding protein 3)
- GIT2 (GIT ArfGAP 2)
- GNAI2 (G protein subunit alpha i2)
- GRIPAP1 (GRIP1 associated protein 1)
- HERPUD2 (HERPUD family member 2)
- IDS (iduronate 2-sulfatase)
- INPP4A (inositol polyphosphate-4-phosphatase type I A)
- IQSEC1 (IQ motif and Sec7 domain ArfGEF 1)
- KCNAB2 (potassium voltage-gated channel subfamily A regulatory beta subunit 2)
- KCTD7 (potassium channel tetramerization domain containing 7)
- KLHL22 (kelch like family member 22)
- MADD (MAP kinase activating death domain)
- MAN2A2 (mannosidase alpha class 2A member 2)
- MARF1 (meiosis regulator and mRNA stability factor 1)
- MAST3 (microtubule associated serine/threonine kinase 3)
- MAU2 (MAU2 sister chromatid cohesion factor)
- MBD1 (methyl-CpG binding domain protein 1)
- MICAL1 (microtubule associated monooxygenase, calponin and LIM domain containing 1)
- MOB3A (MOB kinase activator 3A)
- MRTFA (myocardin related transcription factor A)
- MTMR3 (myotubularin related protein 3)
- NAGK (N-acetylglucosamine kinase)
- NAPA (NSF attachment protein alpha)
- NDST2 (N-deacetylase and N-sulfotransferase 2)
- NECAP1 (NECAP endocytosis associated 1)
- NLRP1 (NLR family pyrin domain containing 1)
- NXF1 (nuclear RNA export factor 1)
- PACS1 (phosphofurin acidic cluster sorting protein 1)
- PBXIP1 (PBX homeobox interacting protein 1)
- PCIF1 (phosphorylated CTD interacting factor 1)
- PGS1 (phosphatidylglycerophosphate synthase 1)
- PHF1 (PHD finger protein 1)
- PHF21A (PHD finger protein 21A)
- PI4KA (phosphatidylinositol 4-kinase alpha)
- PLEKHO2 (pleckstrin homology domain containing O2)
- PPM1M (protein phosphatase, Mg2+/Mn2+ dependent 1M)
- PPP2R5B (protein phosphatase 2 regulatory subunit B'beta)
- PREX1 (phosphatidylinositol-3,4,5-trisphosphate dependent Rac exchange factor 1)
- PRMT2 (protein arginine methyltransferase 2)
- PTPRA (protein tyrosine phosphatase receptor type A)
- RALGDS (ral guanine nucleotide dissociation stimulator)
- RAPGEF1 (Rap guanine nucleotide exchange factor 1)
- RASSF2 (Ras association domain family member 2)
- RNF38 (ring finger protein 38)
- RUBCN (rubicon autophagy regulator)
- SARAF (store-operated calcium entry associated regulatory factor)
- SERINC1 (serine incorporator 1)
- SIK3 (SIK family kinase 3)
- SMAP2 (small ArfGAP2)
- SNN (stannin)
- STIM1 (stromal interaction molecule 1)
- STRADA (STE20 related adaptor alpha)
- SUN2 (Sad1 and UNC84 domain containing 2)
- SUSD6 (sushi domain containing 6)
- SYNJ1 (synaptojanin 1)
- TBC1D13 (TBC1 domain family member 13)
- TBC1D20 (TBC1 domain family member 20)
- TBC1D25 (TBC1 domain family member 25)
- TESK1 (testis associated actin remodelling kinase 1)
- TFE3 (transcription factor binding to IGHM enhancer 3)
- TPP1 (tripeptidyl peptidase 1)
- TRIM62 (tripartite motif containing 62)
- TRPC4AP (transient receptor potential cation channel subfamily C member 4 associated protein)
- TTYH2 (tweety family member 2)
- UBC (ubiquitin C)
- UBQLN2 (ubiquilin 2)
- USP20 (ubiquitin specific peptidase 20)
- USP4 (ubiquitin specific peptidase 4)
- VAMP2 (vesicle associated membrane protein 2)
- VPS11 (VPS11 core subunit of CORVET and HOPS complexes)
- VPS16 (VPS16 core subunit of CORVET and HOPS complexes)
- VPS39 (VPS39 subunit of HOPS complex)
- WDR37 (WD repeat domain 37)
- WWP2 (WW domain containing E3 ubiquitin protein ligase 2)
- XPO6 (exportin 6)
- ZER1 (zyg-11 related cell cycle regulator)
- ZFYVE1 (zinc finger FYVE-type containing 1)
- ZNF211 (zinc finger protein 211)
- ZNF671 (zinc finger protein 671)
- ZNF862 (zinc finger protein 862)
